Gene set: Breast HMELonza PDB:200005 HMELonza R1-1
Species: Homo sapiens
Database: Enrichr library ProteomicsDB 2020
Set type: proteins with high abundance in a cell line or tissue by mass spectrometry
Resource: https://www.proteomicsdb.org/

Genes (279):
ABAT, ABCA13, ABCC5, ABHD11, ABRACL, ACTR2, ADAMTS1, ADAT1, ADISSP, AFAP1L2, AFP, AHDC1, AHNAK, ANKRD50, ANTXR2, AP1M2, AP4E1, ARHGAP1, ARHGAP39, ATN1, ATP6V0C, B4GALT7, BARD1, BCOR, BOD1,
BPHL, BTF3, CA12, CAPN1, CAPNS1, CASP14, CASZ1, CBFA2T2, CDA, CDCP1, CDK17, CDK18, CDS1, CELSR2, CES2, CLTC, COL17A1, COPB1, COPE, COPZ1, CPA4, CRCP, CRK, CSPP1, CSTA,
CTNNA2, CTSB, CTSD, CTSV, CYP1B1, DBI, DDR1, DERL1, DNAH10, DNPEP, DSC3, DSP, DTD2, DTWD2, DYNLT1, EDEM3, EEF1G, EIF1, EIF3B, EIF3M, EMC3, EPC1, ERMP1, ERO1A, ESPN,
EVI5, F3, FAAP100, FADS3, FASN, FBP1, FBP2, FBXO11, FCER1G, FLRT3, FOXP1, FTH1, GAN, GCLM, GCSH, GIPC2, GLB1, GORASP1, GPS2, GSTZ1, GTF2H4, GTF2IRD1, HEATR6, HIKESHI, HMOX2,
HPRT1, HSP90AB4P, HYI, IFITM3, INPP4B, IRF6, ITFG1, ITGA2, ITGB6, ITGB8, ITPKC, KANK1, KCTD9, KDM6A, KGD4, KIF13A, KLC3, KRT14, KRT15, KRT16, KRT17, KRT5, KRT6A, KRT6B, LAMA3,
LAMB3, LAMC2, LARP6, LATS1, LDLR, LMTK2, LPCAT2, LPIN3, LXN, LYST, MAML1, MANSC1, MAOB, MAPK1IP1L, MAPKAP1, MAST4, MCFD2, MCTS1, MED9, MEMO1, MICALL1, MID1IP1, MMP14, MPP2, MRPL18,
MRPL4, MRPS18C, MVK, NAA38, NAGLU, NDEL1, NDRG1, NDUFA1, NR2C2AP, NT5DC3, OCRL, PALLD, PARP16, PC, PCK2, PCMT1, PDPK1, PHF12, PHF21A, PKIB, PKMYT1, PKN2, PKP1, PLBD2, PLCD1,
PLD1, PLXNA2, PMM1, POLI, PON2, PPP1R13L, PPP1R14C, PRMT6, PSMB1, PSMB2, PSMB6, PSMG3, PZP, RAB3IP, REST, RGL2, ROS1, RPL18A, RPL27A, RPP14, RPP40, RPS6KB1, RUNDC1, S100A10, S100A11,
S100A13, S100A16, S100A2, SCAMP1, SCEL, SDC1, SDF2, SDSL, SEC14L2, SELENOI, SEMA3C, SENP6, SENP8, SEPHS2, SERPINA7, SERPINB5, SERPINF1, SFN, SIK2, SLC20A2, SLC30A1, SLC30A5, SLC30A6, SLC31A1, SLC35E1,
SLC9A1, SMAD1, SMAD5, SNAPC1, SNX14, SNX33, SPRR1B, SREBF2, SSH3, STAP2, STARD13, STC2, STIM2, SULF2, TANC2, TAX1BP3, TBX3, TCHH, THADA, TIGAR, TIMP3, TMEM132A, TMEM168, TMEM40, TNRC18,
TNRC6C, TNS4, TOM1L1, TOR1B, TP53I3, TPBG, TPCN1, TPD52L1, TRERF1, TRIM29, TRIM33, TRIM59, TSLIG3C, TTC21B, TUBAL3, TUBB4A, TUBB6, UBQLN1, USP32, USP40, VAPB, VPS26A, WDR45, WDR47, XXYLT1,
ZBTB2, ZFP36L2, ZFTRAF1, ZNF770
